Structure: larval insulin secreting cell of pars intercerebralis
Species: Drosophila melanogaster
Database: Alliance of Genome Resources curated wild-type expression
Description: Insulin-producing neurosecretory cell with its cell body in the larval pars intercerebralis (Ikeya et al., 2002). The same cells express Ilp2, Ilp3 and Ilp5 mRNA with different temporal profiles (Ikeya et al., 2002). An axonal branch projects to the contralateral side, looping posteriorly then anteriorly, and entering the nervus corporis cardiaci (Siegmund and Korge, 2001; Huckesfeld et al., 2021). This branch projects to the ring gland, where it has peptide release sites in the corpus cardiacum and along the aorta (Siegmund and Korge, 2001; Rulifson et al., 2002; Huckesfeld et al., 2021). Dendrites extend ventrally, close to the midline, reaching the subesophageal zone, and laterally, into the lateral protocerebrum (Siegmund and Korge, 2001; Rulifson et al., 2002; Huckesfeld et al., 2021). It receives synaptic input from hugin neurons of the protocerebrum (Schlegel et al., 2016). There are seven of these cells in each hemisphere (Cao and Brown, 2001; Rulifson et al., 2002; Ikeya et al., 2002; Park et al., 2008).
Identifier: FBbt:00110035
Synonyms: larval corpus cardiacum and aorta innervating neurosecretory neuron of the pars intercerebralis 1; larval corpus cardiacum innervating neuron CC/A-PI 1; larval insulin producing cell of brain; larval mNSC DILP; PI 1-7
Parent terms: is a insulin secreting cell of pars intercerebralis; is a embryonic/larval corpus cardiacum innervating neuron; is a larval neurosecretory cell of pars intercerebralis; is a larval descending neuron to SEZ; is a larval efferent neuron; is a larval ring gland projection neuron
Child terms with annotated genes: larval Drosulfakinin neuron of pars intercerebralis (1)

Genes expressed here (29):
- 5-HT1A (5-hydroxytryptamine (serotonin) receptor 1A): (late third instar larval stage, in situ reporter) PMID:21818550
- amon (amontillado): (third instar larval stage, immunohistochemistry) PMID:19559693
- ATP7 (ATP7): (third instar larval stage, in situ reporter) PMID:22981378
- bero (belly roll): (third instar larval stage, in situ reporter) PMID:37309249
- CCHa2-R (CCHamide-2 receptor): (larval stage, in situ reporter) PMID:26020940; (larval stage, RNA in situ) PMID:26020940
- CenB1A (Centaurin beta 1A): (larval stage, in situ reporter) PMID:11223816
- E2f1 (E2F transcription factor 1): (wandering third instar larval stage, in situ reporter)
- Eip75B (Ecdysone-induced protein 75B): (wandering third instar larval stage, in situ reporter)
- Fas2 (Fasciclin 2): (third instar larval stage, immunohistochemistry) PMID:17070515
- FMRFa (FMRFamide): (third instar larval stage, immunohistochemistry) PMID:17070515
- Ilp1 (Insulin-like peptide 1): (third instar larval stage, immunohistochemistry) PMID:17070515
- Ilp2 (Insulin-like peptide 2): (first instar larval stage, in situ reporter) PMID:30266830; (larval stage, in situ reporter) PMID:30799245; 19 more
- Ilp3 (Insulin-like peptide 3): (first instar larval stage, RT-PCR) PMID:26555050; (larval stage, immunohistochemistry) PMID:26429885; 5 more
- Ilp5 (Insulin-like peptide 5): (first instar larval stage, RT-PCR) PMID:26555050; (second instar larval stage, RT-PCR) PMID:26555050; 4 more
- l(2)02321 (lethal (2) 02321): (larval stage, in situ reporter) PMID:11223816
- Lgr3 (Leucine-rich repeat-containing G protein-coupled receptor 3): (late third instar larval stage, in situ reporter) PMID:26441350; (larval stage, in situ reporter) PMID:26429885
- Lk6 (Lk6 kinase): (wandering third instar larval stage, in situ reporter)
- lncRNA:CR43857 (long non-coding RNA:CR43857): (wandering third instar larval stage, in situ reporter)
- lola (longitudinals lacking): (wandering third instar larval stage, in situ reporter)
- Mob2 (Mob2): (wandering third instar larval stage, in situ reporter)
- mrt (martik): (wandering third instar larval stage, in situ reporter)
- Ms (Myosuppressin): (third instar larval stage, immunohistochemistry) PMID:22981378
- Nak (Numb-associated kinase): (wandering third instar larval stage, in situ reporter)
- nmo (nemo): (wandering third instar larval stage, in situ reporter)
- SIFa (SIFamide): (third instar larval stage, immunohistochemistry) PMID:22981378
- sNPF-R (short neuropeptide F receptor): (third instar larval stage, in situ reporter) PMID:23760890
- spri (sprint): (wandering third instar larval stage, in situ reporter)
- Tbh (Tyramine beta hydroxylase): (larval stage, immunohistochemistry) PMID:11223816
- Vsx1 (Visual system homeobox 1): (third instar larval stage, in situ reporter) PMID:17070515

Further genes annotated to more specific terms (1):
Dsk
